# erbb2 signaling pathway

Organism: Homo sapiens
Source: Harmonizome dataset GO Biological Process Annotations 2015
Set type: biological process

A series of molecular signals initiated by binding of a ligand to a member of the ERBB family of receptors on the surface of a cell, where the signal is transmitted by ERBB2. The pathway ends with regulation of a downstream cellular process, e.g. transcription. ERBB2 receptors are themselves unable to bind to ligands, but act as a signal-amplifying tyrosine kinase within a heterodimeric pair. (Gene Ontology, GO_0038128)

Genes (2):
- PTPRR (protein tyrosine phosphatase receptor type R)
- MYOC (myocilin)

Link: http://amigo.geneontology.org/amigo/term/GO:0038128
